Organism: Homo sapiens
Source: Orphanet rare diseases and associated genes

Associated genes (1):
- POMGNT1 (protein O-linked mannose N-acetylglucosaminyltransferase 1 (beta 1,2-)): disease-causing germline mutation(s), PMID:20301582 PMID:18195152

Disease: POMGNT1-related limb-girdle muscular dystrophy R15
A form of limb-girdle muscular dystrophy characterized by an onset in childhood or adolescence of rapidly progressive proximal limb muscle weakness (particularly affecting the neck, hip girdle, and shoulder abductors), hypertrophy in the calves and quadriceps, ankle contractures, and myopia.
Identifier: ORPHA:206564
Parent terms: is a Disorder of O-mannosylglycan synthesis; is a Congenital disorder of glycosylation with neurological involvement; is a Autosomal recessive limb-girdle muscular dystrophy; is a Qualitative or quantitative defects of protein O-mannose beta1,2N-acetylglucosaminyltransferase
